Peromyscus polionotus: curated Gene Ontology annotations
Source: UniProt-GOA
Evidence codes: ISS sequence or structural similarity

NADH dehydrogenase (ubiquinone) activity (molecular function, GO:0008137)
- MT-ND3 (NADH-ubiquinone oxidoreductase chain 3): enables, ISS

dynein complex binding (molecular function, GO:0070840)
- Dnaaf1 (Dynein axonemal assembly factor 1): enables, ISS

axoneme (cellular component, GO:0005930)
- Dnaaf1: located in, ISS

mitochondrial inner membrane (cellular component, GO:0005743)
- MT-ND3: located in, ISS

cilium assembly (biological process, GO:0060271)
- Dnaaf1: involved in, ISS

mitochondrial electron transport, NADH to ubiquinone (biological process, GO:0006120)
- MT-ND3: involved in, ISS
